# MAX dimerization proteins (MXD)

Organism: Homo sapiens
Source: HGNC gene groups

Members (7):
- MLX (MAX dimerization protein MLX)
- MXI1 (MAX interactor 1, dimerization protein)
- MGA (MAX dimerization protein MGA)
- MXD1 (MAX dimerization protein 1)
- MXD3 (MAX dimerization protein 3)
- MXD4 (MAX dimerization protein 4)
- MNT (MAX network transcriptional repressor)

Identifier: HGNC group 637
